SPERM
Homo sapiens, Enrichr library ARCHS4 Tissues

Set type: genes most highly and specifically expressed in a cell line or tissue across uniformly processed public RNA-seq samples
Resource: http://amp.pharm.mssm.edu/archs4

Genes (2316):
NPC1L1, ZNF728, PRSS56, FSIP1, WFDC5, FKBP6, CIB2, CATSPERD, DRICH1, IL31RA, FAM170B, CYP4F30P, ZDHHC19, PCDHA3, EIF3FP1, BARX1, TNFRSF21, NXF4, PCDH8P1, TRMT5, NEPNP, ALPG, GPC2, USP50, GTF2IP12,
OR1F12P, LGR5, FOXN4, ARHGEF37, KLK13, ZNF646, TTC34, CXCL16, DCDC1, ACTG1P17, DEFB132, MISFA, CPNE5, CSH2, CSNK1G2P1, PXT1, RNASE3, MAP6, CFAP53, P4HA2, LPA, UBE2U, PAH, TTLL11, ZMYND12,
SERP2, NKX2-4, SLC6A2, TNR, FAM221B, CYP11A1, TSSK3, MGAT3, SPACA3, MYH8, KLHL40, BSN, PEG3, POM121L14P, GALNT8, CYP4A22, CKAP2P1, DIRC3, GOLGA8IP, PRSS54, BPIFB2, NLRP4, NLRP9P1, CCT4P1, HORMAD2,
MMP20, CCN6, EVX1, OSR1, ITIH6, ESRP2, CFAP91, WDR87, ZFAT, CCDC185, PRB2, SLC22A7, LHX6, PRKCZ, PLAC8L1, CEP164P1, SYT16, KRT17P3, FBXW10B, OR7E110P, TNPO1P1, ANKRD36BP2, MTCO1P45, TEX101, SCRT1,
EGR3, ACCSL, PKLR, MSH4, LMOD2, ARHGAP40, OLFM5P, TMEM95, CLTCL1, MAPK10, IGSF10, FAM220BP, CEP170P1, VSX2, MYOCD, FRMPD2, POU2AF1, PDLIM4, ZNF541, GJA5, DNAH8, OR2A4, CCDC116, SCML2P1, SERPINA5,
LRRC74A, SPATA24, ITGA2B, AQP12A, ST3GAL3, CCDC91, CCDC134, DNM1P47, HTR4, ZBTB47, CPT1B, KRT17P4, H2AB2, DUTP1, VCX3B, MAGEC1, DRC7, ADAMTS7P1, SLC35G6, BPIFB4, SNCAIP, LRRC37A4P, MPP2, TP53TG3B, HMGN2P46,
TRGC1, GARIN5A, TMPRSS6, LMNTD2, INSRR, TDRD15, GTSF1L, ANKRD62P1, IGSF22, FREM1, IQCF3, IQUB, MC5R, OR4F7P, GOLGA6B, HIGD1AP17, AGAP12P, KRTAP5-7, NUPR2, OR1F1, USP44, WBP2NL, FBXO39, DCAF1, KRT34,
OR11M1P, PCDHB18P, ELOA3DP, LINGO1, NEFHP1, PAPPA2, ADORA3, ENTHD1, NUP210L, CATSPER4, KRTCAP3, MOXD2P, DYRK4, SPDYE10, RGS6, TDRD10, ALLC, MEGF11, OR52D1, NEUROD4, EGFLAM, NCOR1P1, MT-TP, CFAP70, BTF3L4P1,
GMNC, PSG6, CALML3, OR9Q1, CNGB3, BPIFB1, GRP, WDR25, ANKRD7, SPATA7, CCDC9, DNAAF11, SCGB2B2, SLC6A9, CERS1, NPIPA3, PZP, CARD18, SLC44A3, POM121L9P, FAM163A, KCNQ2, ZC3H11B, LEMD1, DUX4L26,
OR4D1, DNM1P31, HBZP1, MROH7-TTC4, ELOA2, HTR5A, AKAP14, ERICH6, GGT3P, WNT3A, SBK2, TBC1D26, ATE1OSP, FAM47C, TJP3, ASNSP1, NPIPB11, SMCO3, TBC1D3P1, PPIAP3, ERICH2, OR2H5P, SI, TBC1D3P2, SOCS1,
SLIT1, OR7E47P, PDSS1P2, FRMPD2B, CATSPERT, EPHA6, KLHL41, ADAD1, KRT85, AKR1E2, SPANXB1, ADAM3A, ADIG, PPP4R4, RSPH10B2, SORBS3, ALPK2, PATE1, CCDC89, PROCA1, SPATA31A7, CCDC74BP1, IL17B, TMIGD3, USH2A,
MICAL2, DSG1, STARD6, TCHH, KIF12, SLC15A5, FAM27E2, IGHV1-24, NOX5, PPP1R2P2, TVP23BP1, VN2R17P, ADAM21, RIIAD1, SNX31, TSSK6, FAM90A1, ALOX12P1, ZNF578, MEIOB, MNX1, THBS4, C7orf57, SLC26A9, OSBP2,
KLK6, GRIK4, NPM2, CPNE4, ACRV1, PCNAP1, IZUMO1, DCST1, ARMC2, TRIM43CP, C1QTNF3-AMACR, RDM1, SDCBP2, CABYR, MUC4, TRBVB, NLRP7, CCDC162P, FAM187B2P, TP53TG5, MINAR1, LRRIQ1, MUC6, TBC1D28, REG3A,
GARIN6, COL22A1, KLK5, DRC1, ADAMTS17, DNAI2, TBC1D29P, GABRP, LYPD6, OTOL1, GPR137, SPATA31D3, PARP4P3, AMDHD1, KRT75, ERICH3, TMEM63B, ALMS1, MYO18B, TSNAXIP1, DPYS, COL7A1, BRDT, OR7E26P, TP53INP2,
CICP20, DRC10, HNRNPA1P15, OVCH1, NPSR1, GABRA2, DCST2, POTEE, OR9A2, TP53TG3D, GOLGA6L3P, ZAN, CCDC136, GOLGA6L1, PLA2G2F, DRC11, GSG1, GPR156, SLC6A16, GTF2IP20, CFAP57, PKHD1, FILIP1L, CCDC110, YBX2,
PABPC1L2A, CYP2G1P, KLF5, SOHLH2, CYP4F29P, SPDYE1, SPATA12, SLC37A1, DNM1P28, GLP1R, PCDHAC1, FAM186A, DNAH2, MYOM3, SPATA8, CYP4F10P, HMGB4, BPIFC, OR6R1P, GOLGA8G, GNL2P1, WASF5P, FAM238B, CYP4F35P, TIMD4,
KRT9, TOX4P1, HSPA9P1, TBC1D3H, LMX1A, SLC36A3, AGAP4, GTF2IP23, EPS8L3, ASXL3, NEK10, PRDM10, CES5AP1, FAM74A4, OPN5, DRGX, LIPJ, ZNF705D, ZNF804B, FAM153CP, NR1H4, UCP3, GIGYF2, PPFIA2, MSLN,
TBC1D3D, GOLGA8K, TTLL1, TEKT1, RBM17P4, MEP1A, NARS1P2, GAS2L1P2, HNRNPCP2, ATXN3L, TBC1D3B, DNAJC4, PSG3, CCDC70, FAM177B, TGM5, PSPC1P1, CT45A5, AKR1D1, MYRFL, KLK2, POU4F2, COL25A1, OR1L8, MPZ,
MYCBPAP, ARMC12, CPSF1P1, SLC38A8, ZBTB7C, DIP2C-AS1, MYH16, CNN1, SDK1, TEDDM1, PABPC1P8, TSKS, WIZP1, FAM131C, ABCC11, KRT16P6, UBTFL5, NAA11, CMTM2, OR7E41P, RNASEH1P2, NBEAP1, NPIPB15, MMEL1, HPD,
CUBN, JRKL, TNP2, TLR12P, REP15, CHRNB4, CTAGE13P, GAPDHP52, MSTO2P, TPPP3, FHIP1A, NPIPB1P, KCTD11, IGKV1-13, ROCK1P1, RPL17P1, EFCAB13, ADAM18, SPATA21, SPATA31F3, SLC8A2, GUSBP9, RBAK-RBAKDN, PHF2P2, PCYT2,
LINGO2, DNAH12, CNNM1, GOLGA2P9, TRIML1, IFNL3, CDH16, KCNH7, ERLN, LEKR1, KCNU1, GRHL1, ACTL11P, SMIM23, TCF21, RIBC1, CDC14C, CATSPER1, SPAG6, ITIH3, TAF1L, LRRIQ4, SLC26A7, FAM9A, TBC1D3P5,
GLRA4, DUSP18, CPXM2, ARL13A, TAS2R12P, SBK1, RUFY4, DES, HLA-F, MGAT4D, APOBEC4, RCVRN, CCDC181, GOLGA8F, CENPS-CORT, NUTM1, EDDM3B, BRD7P5, TTLL2, TEX35, SUGT1P1, KRT16P3, SPAG4, PGK2, APLF,
FKBP7, SLC10A6, YBX1P5, GOLGA8Q, TAS2R38, POU2AF3, NT5DC4, CLPSL1, TEX15, ATG9B, FAM25BP, RNF151, MC2R, FOXN1, GBX2, IQCH, SLC13A3, ANKRD18CP, TDRD5, PSMA2P2, TSSK4, SOSTDC1, AFAP1L1, NPAP1P3, GOLGA6L9,
SATL1, RFTN1P1, PRMT1P1, KCNA4, FTMT, FRMD3, ZNF648, MUC5B, RSPH1, YPEL4, CFAP47, CIMAP3, ARMC3, ULK4P2, PROK1, H1-6, RPS26P21, KLK11, CLXN, HERC2P7, NXF5, PRSS55, RAX, SPANXN1, TBC1D21,
PDZD9, ALG1L15P, OR52B2, ADAM7, AQP12B, OR7E28P, ZNF165, ANKRD53, KRT83, CTAGE1, PAX4, SPACA5, GPR158, SPATA31B1P, ZC3H10, LRRK1, NRARP, TNRC18P2, CCDC166, NBPF22P, PRB4, SPMAP2, MECOM, ODF4, CCDC141,
TMCO5B, ANKRD18B, FNDC8, CDSN, CSMD1, LEFTY2, PAX2, CCDC73, GARIN2, KRT15, GABRR1, ZNF402P, SPEF1, PRSS3P3, RNF148, TMEM239, HTR3C, SEL1L2, COL2A1, PTH2, ACE, CTNNA3, RLN3, DDI1, CFAP44,
GCNT7, EQTN, RPL21P126, TSSK1B, TBC1D3F, GRIFIN, TRIM36, SGCA, USP2, SSUH2, FAM153A, MTND5P8, CYP2C8, SLCO6A1, GRK6P1, RPL23AP26, BNC1, CCDC60, ODAD2P1, UBXN10, ANP32CP, UBXN8, HNRNPUP1, DNM1P32, MUC1,
PRRX2, UBQLNL, LRRC36, LRRC37A7P, P2RX3, RTP5, CTAGE10P, DNAI3, ASS1P1, CYP4F2, SPDYE9, FOXO6, DNAH3, RAD21L1, NR5A1, FER1L5, RBMXL2, BIN2P2, LMNTD1, ST6GALNAC2, ADAM21P1, LYPD4, ZNF727, TSPEAR, SLC9A2,
HLA-P, TLK1P1, RGS9BP, NDNF, ALDH7A1P1, ZNF385B, ACSM1, CEACAM16, SELENOV, HSFY3P, C11orf16, GHRHR, CHMP4BP1, DNAAF3, DNM1P34, ALOX15B, CD177P1, GALNTL6, CYLC2, MAJIN, TTC39A, AMELX, PRSS46P, SEPTIN3, TMEM139,
NPIPB6, DPRX, ZBTB32, ANKRD20A9P, ANKRD26P3, TRH, FAM229A, HCRTR1, SPDYE17, CTAGE15, TSLP, CHRM2, TEX29, LCN1, SSMEM1, CYP19A1, ZSCAN5B, USP17L7, PKP1, PENK, CLCNKB, MTRNR2L6, HSPB7, SPATA31D5P, MT1DP,
SEPTIN4, HNRNPA3P13, PRAC2, TUBA8, DOCK11P1, EVC2, NLGN1, OR5BT1P, OSGIN1, YBX3P1, BARX2, OCA2, SDR42E2, CSPG4P13, SETP22, GOLGA8VP, TEX38, AKNAD1, NT5C1B, DSPP, KRT84, CITED4, MROH5, PPP1R1C, SRRM5,
H2BC11, TRPM1, GCOM1, TBC1D3JP, TPTE, TPT1P5, SRD5A2, CCDC197, NSUN7, MGAM2, SPATA31C2, RPS26P8, PDX1, CA15P2, ACSM5P1, MSMP, TEKT3, TCP11, HCG4B, HOXC4, TSNAX-DISC1, ODF1, TRBV7-1, CBLN1, TTC41P,
NMBR, HYDIN, RPL17P3, CIBAR1P2, KRT13, CLCNKA, BRCC3P1, SPATA22, COL20A1, CDH26, CBY2, SPDYE21, TSHR, SLC22A14, TGM7, TMEM215, RGSL1, KRT16P2, MTND5P33, PDE1A, SPATA31F2P, UTS2R, MYH7, SERTAD4BP, FANK1,
SPMAP2L, KRTAP5-5, MUC5AC, HBZ, PLCXD3, CALR4P, TBX15, TTLL6, COL6A5, PCLO, CFAP210, ACTBP7, SPTBN4, TBR1, C6, GOLGA6L4, CLEC3B, ENTR1P1, KASH5, LHX8, CA2, GTF2IP9, NOL4, LCA5L, NT5C1B-RDH14,
MYBPC1, PTHLH, AGAP13P, HHIPL2, GTF2A1L, MYO3A, TRIM60P19, GGT2P, MAEL, CRISP2, LRGUK, SLC35G5, TMCO5A, CCL3P1, ADAP1, FAM186B, SPMIP9, RNF17, CCDC200, CCNA1, LRRC37A12P, CFAP45, MUC22, RFX4, RBBP8NL,
IGHV3-25, PKD1L1, AHSG, LRRC37A9P, IL19, PRAMENP, MZT1P2, SPATA31E1, PGDP1, KIF24, HRC, YJEFN3, SNAP91, DNAH6, TEX14, TMEM238L, HOXD3, PRSS58, ZNF847P, RAB3IL1, TMC1, TMBIM7P, CES1P2, ELK2AP, NCAPGP1,
DOCK3, DEFB108B, SPATA19, CCDC62, OR2AK2, CLCN1, OTUB2, IGFN1, CRACD, LHCGR, KDM4D, ASB5, ADAMTS19, SKOR2, LRRC9, HDAC11, CSTL1, LRRC37A16P, KCNV2, HPX, KLF17, OR6W1P, ESR1, IVL, MYBPC3,
NXF2, SPAM1, FLVCR2, PTPRQ, IGHV3-29, LRRC63, IZUMO4, RNF133, LYZL6, LINC00265-2P, GRM1, MORF4L1P4, LRRC37A6P, IL36RN, AOX3P, LVRN, PTCH2, SMIM2, DYDC2, KRT74, RBM22P3, RAF1P1, SLC9C1, ZNF385C, CLDN2,
SPATA18, SHCBP1L, ACTN3, PPM1E, RBM22P5, OR7E36P, TAS2R1, SUMO1P1, SPATA31A6, NPFF, CCL1, ILF2P1, USP17L2, CYP2A7, ZKSCAN8P2, TBC1D3, CFAP144P2, RPL29P30, PICK1, CPEB3, CYP2E1, RPL18P11, SEPTIN7P9, TAFA3, SNRPFP2,
KLHL25, PLCG2, PRKCG, ZNF98, GRM5, PTMAP3, TRBV7-3, CSPG4P11, C8B, SCNN1D, SPATC1, CACNA2D3, ANKRD26P1, ACP4, SERPINA11, DCHS2, LRTM3, FANCD2OS, CDH5, KRT72, HSFX1, ANO3, CCDC158, POTEB3, SPATA31F1,
BTBD16, MTCYBP24, MTND5P30, ZFHX2, ZFP91-CNTF, MORC1, GOLGA6L5P, GUCA1A, KCNH1, RPS18P1, ISG20L2, ZNF807P, ADCY10P1, CSH1, CCDC27, GARIN1B, ZNF705G, ACTBL2, CNTFR, DERL3, SLC9C2, ATP4A, NPIPA2, GABRA3, KRT73,
FSCN3, GOLGA2P11, ARMS2, ENOX1, ADAMTS6, ROPN1, KARS1P2, PSMC1P7, NBPF5P, DNAI4, INTS4P1, OR7E21P, CTSLP1, ANKDD1B, HOXA13, BCL2L14, NBPF13P, CERS3, GARIN3, BPIFA3, ACTL7B, IQCJ, ACTL7A, FOXS1, KRT71,
CDHR2, HSF2BP, SLC5A1, ACRBP, ZNF668, CBY3, PCDHGC4, HSFY1, FNDC4, TMPRSS4, CDKL4, OR3A3, SETP2, IRGC, CXADRP2, GMCL2, CPAP, MTNR1B, GJB4, HECW1, CFAP161, TRIM3, ADGRB3, HNRNPH1P3, DNAJB7,
MAP2K1P1, USP32P3, DNAJA1P5, TRIM46, CCT8L2, UGT1A6, R3HDM2P1, ZDHHC11, WDR38, OR51I1, PPP1R2B, MARCHF10, SLC6A10P, LAMTOR5P1, ZNF473, NMNAT2, DNAJC5B, USP17L11, OR2AG2, TBX4, CCDC83, MEIS3, IGSF9, RNF32, PPP3R2,
TRBV5-3, PPIAL4G, RPL7P46, HERC2P10, SPMIP6, STAB2, RFX1, SHOX2, NOS1AP, SHISA7, KRT5, SACK1C, RGPD4, TTLL8, EYA4, PRR9, PLAAT5, SFN, PALM3, ALOXE3, OTP, GRM2, MS4A5, SLC35G3, TRIM64,
CCDC87, GUSBP8, HSFX2, H1-7, SH3RF2, ZNF683, GSTT4, ANKRD30BP3, PLA2G4E, PPFIA4, IGLVIVOR22-2, C1orf116, MTCO1P28, ASNSP6, EBLN1, WBP11P1, CHRND, NAALAD2, ATP1A4, CCDC183, TREML2, FUNDC2P2, CNN2P9, CTAGE6, RASGRF2,
PARD6A, GOLGA2P2Y, LRRC77P, TP53TG3E, CYP11B1, PDE4A, PPM1J, CCDC7, SHISA6, AXDND1, NEK11, KNOP1P2, KRT33B, HSFY2, PIPSL, BPI, ADAM11, LRRC18, CNGA4, ANKRD20A10P, RSPH14, FAM222A, FAM182B, CT45A10, ANKRD13B,
ALG1L13P, DRD3, TBX1, ZP3RP, DDX53, VCX3A, LRRC37A11P, TRPV6, FCRL4, DNAH10, MARK2P17, MAS1LP1, RYR2, SPATC1L, LHX3, C3orf86P, NOXO1, ZSWIM2, PDE1C, GOLGA8R, TPPP2, CCDC178, TIGD4, KRT77, RPL23AP51,
RARA, CCDC192, GOLGA6D, ZNF572, CELF3, GOLGA8UP, PSMA8, NAA80, SLC6A6P1, BOLL, NENFP1, IGSF11, FAM163B, DSG4, SH2D7, PSD, TREH, CEMP1, ZNF723, TCEA1P3, PGLYRP4, H3-4, GLT1D1, FAM187A, ST8SIA2,
WASF1, OR11H4, ZP1, PHYHIPL, RAET1L, MRGPRX3, FBF1, ZEB2P1, CIMAP1D, TRPC7, ADH1A, SCN4A, OR9N1P, EVX2, CFAP144, TSPAN15, UPK1A, OR7E29P, RSPO4, SLN, RYR1, NTN1, SLC25A5P1, TXNDC2, ETDB,
CCDC187, ABT1P1, OVCH2, FBXO24, MUC17, KRT25, TEX26, MCCD1P2, SPRR2F, COL6A4P1, PRAC1, KHDC1L, PKHD1L1, PLSCR2, PRELID3BP7, HCG4, TFAP2A, NECTIN3, RFPL4AP6, ADAMTSL1, ZSCAN5C, PRSS1, ABCA12, IRF5P1, FAM90A12,
TUBAP1, ALG1L10P, BTNL10P, ZKSCAN8P1, POTEI, KCNIP2, CCNB3, MROH2B, ZNF608, EVA1A, PRKACG, CLIC5, SERINC4, TCP11X2, P2RY2, DNAJC5G, PLA2G12B, SPAG17, CAPZA3, MS4A14, ZSCAN20, SUCLG2P2, GOLGA6L6, HOXB3, UOX,
CICP24, PMFBP1, OPN4, SAMD15, ARHGAP33, DYNLL1P1, KRT26, SLC45A2, EFCAB8, MYO15A, AKAP1, SPATA9, TTC7A, HNRNPRP1, TMEM63C, HMGA1P8, RNASE13, GAB4, AGAP10P, ACSBG2, ANKFN1, LMO1, PLIN1, RIMS1, SPATA1,
EFL1P1, NXPE2, ATP8A2, RAB5CP2, HLA-V, ANKRD30B, DUSP21, AGBL3, STK32C, ROPN1B, RPS26P52, LRRC56, GPX5, TUBA3D, HNF1B, FCGR2B, IL21, SPSB4, PES1P2, TMPOP2, FAM106C, GPR135, GTSF1, SPATA16, OACYLP,
DPY19L1P2, OR2L5, DCC, RND2, LYG2, SYT10, MARCHF11, IL13, CCDC169-SOHLH2, TMEM121B, NPHS1, FRG2C, DKKL1, ENAM, LINC01347, SH3BGR, ANP32BP3, KLK4, XIRP2, HMGB3P20, PATE3, DISP3, XRCC6P1, ZG16B, ZPBP,
ADAMTS13, TECTA, ATP1A3, RAET1K, RPH3A, RPS27P16, MTND5P6, PTMAP2, H1-9P, DYRK1B, KLK12, OAZ3, TPTE2, HLA-G, ACTL10, KRT6B, KCTD19, TTLL13, CDNF, PGA4, DLX2, MGAM, RFPL3S, FHL5, RFPL3,
CCDC179, BTBD8, GML, CDIPTOSP, ABHD1, CCL14, CTAGE9, WDR49, NSUN4, FNDC5, IGSF23, ANKRD66, RSPH6A, OR6V1, SRRM3, SEPTIN14P4, TP53TG3F, ZNF679, CPA5, RPL12P29, TEKT5, SPEM1, ORM2, SIGLEC12, KNOP1P5,
GOLGA6L7, CALR3, PTPN20, SPDYE4, ZDHHC20P1, PPP1R17, SETD9, ACR, UGT3A1, ADAM29, SLC22A12, SP7, LOXHD1, GGN, EDDM3CP, REM2, PRB1, WFDC13, NRG4, CYP17A1, TDRD1, DDX4, GNG3, CICP17, PAPOLB,
PRR36, KLK3, EPHA10, ATP6V1E2, GUCA1C, SEPTIN12, CT62, SLC25A41, ANAPC1P1, SORCS3, HSPA1L, GUCY1B2, ENKUR, AQP5, PROP1, THAP12P8, KRT18P55, HMGB1P17, CAPN11, TMEM270, DEUP1, OR2K2, GGNBP1, PDZPH1P, CICP8,
ASB15, TMEM191A, FER1L6, CPNE6, KRTDAP, PPEF1, MTND5P27, DCD, FEV, MEIOC, TP53TG3, KIF17, IL31, COX8C, LCT, FAM209B, CD163L1, CCDC54, PGAM1P3, CCDC33, GUCY2GP, BANF2, TSACC, SEPTIN14P8, ZNF782,
SAXO1, ALK, BSNDP2, SMCO2, REC114, C6orf163, TOPAZ1, ANKRD31, IQCF1, BPIFA4P, TMEM31, NUMBL, GARIN5B, SLC25A31, CAMP, IQCF2, LHX5, TEKT2, LRRC37A3, LRRC10B, BTG4, MNMIP1, TMEM210, CICP11, CFAP184,
SUN3, FAM220A, ANO1, GAL3ST2, YBX2P1, NENFP2, DAZL, HDAC1P1, LIPE, SPINK5, CCL27, USH1G, DNM1P46, YBX1P2, SEMA3G, FAM181A, FBXL13, CSNK1A1P1, TRBV8-2, FAM53A, FSCN1P1, CRLF1, GOLGA8N, CACNA2D4, RIMBP3,
ISCA1P4, BAGE2, FRG2KP, FCGBP, COL6A6, TGM4, PTK7, GOLGA2P6, NPAP1P2, MAP3K19, CCDC74B, SLC34A1, CLPB, NUTF2P2, DCAF4L2, ETNK2, HCG4P8, IQSEC3P1, ZIM2, MYADML, CACNA1H, CEP152, CAGE1, RUNDC3A, HSPB6,
EPHA5, TTLL10, FAM27E3, SLC8A3, SPACA4, GKAP1, CTSL3P, KNCN, PKD1P5, CACYBPP1, PRR23D2, POM121L4P, SNAI1P1, MALRD1, AZIN2, OVOL1, UMODL1, DNAI7, VWA3B, VN1R2, HES7, FOXN3P1, MLF1, CTBP2P8, CBX8,
GATA4, PHOSPHO1, TBC1D3K, OR3A2, MTRNR2L7, PIK3C2G, RPL12P25, GRIK5, RBPJL, GOLGA6L22, CUBNP3, OR7E158P, TMEM232, TG, SIRPD, L3MBTL4, ZNF513, HSP90AA4P, KRT18P17, DDX3P3, IGFBPL1, FOXJ1, GTF2IP5, TMEM190, MUC12,
ABCA4, HCAR2, DNAJB8, ANTXRL, PLCZ1, ADAM20P1, TENT5C, CHD5, MYO1H, PPBPP2, TTC6, TMEM191B, KRTAP21-1, CFAP65, ADAM20, HORMAD1, HEMGN, CYP26C1, OPRL1, HSF5, EIF4BP5, NPIPB7, TRIM43, GDPD5, WSCD2,
EIF4BP8, OR2AT1P, CFAP221, CTNS, THAP12P7, MAT1A, ODAD2, TMCO2, PGBP, HHLA2, FNDC7, RPL27P12, RGPD1, OR2H1, PWWP2AP1, NPIPB4, C1QTNF3, BMS1P7, OR52L2P, HSPA4L, TEX36, PRR7, PRSS37, CFAP99, TTLL9,
KCNA10, SIAH3, MOSPD3, HMCN2, EHF, TREHP1, CPS1, GOLGA6C, PCSK4, DPY19L1P1, MEX3B, PITX3, RPL35P6, OR5E1P, MROH7, CIMAP2, S100A7A, OR11H7, DMRT1, NBPF6, DCLRE1CP1, GPR179, MROH2A, GRHL3, GTF2IP14,
TOPORSLP, PCP2, NXF2B, ANKRD20A1, GPR139, CFAP43, TEAD2, SMC1B, ADGRF2P, GXYLT1P4, INCA1, GARIN4, CCIN, RGPD8, DMRTC2, SLC17A1, TSGA10IP, PAOX, RPL12P35, GP2, SH2D4B, LRRC71, PRB3, SULT6B1, GDPD3,
VWA2, OR7E122P, RGS8, CD164L2, GXYLT1P3, CCDC184, SALL4P7, CNBD2, KCNC1, LY6G6C, NMD3P1, TMEM200C, PGAM2, GPR45, RGS22, POM121L1P, CACNA1S, GRM8, TXNDC8, GRIK3, ZFHX4, CCNYL2, SPATA6, TARM1, DPY19L2P1,
FAM157A, TMEM191C, THAP5P1, SMPD4P2, RIMBP3C, PTH1R, KLK1, GGTLC4P, LRRC52, AIPL1, GAPDHS, TEX13D, CDRT4, UBL4B, CCDC28A-AS1, KCNJ13, AOC2, FAM153B, GOLGA8H, KIF2C, OR2H2, LRRC46, HPSE2, MTRNR2L5, PRSS51,
GOLGA8EP, ACTRT3, OTOF, LRRC7, PHF7, HOXB13, FBXO47, ZMYND15, RELN, KRT86, CCDC74A, MORN5, TULP2, NPHS2, DEPDC7, SAXO4, BCRP3, UPF3AP1, KIF4B, PRR23D1, PABPC1L2B, FOXA1, AMHR2, SDAD1P1, FMN1,
RPL17P43, NAPSB, SPMIP8, WTAPP1, COL9A1, FAM90A17, GGTLC1, ADGB, GOLGA8T, MGAT5B, LHX2, RPS6P21, CIMAP1C, HOXC6, CDKN2A, HDGFL1, CIMIP2A, GOLGA8O, MRPS21P3, CLK2P1, TRPC6P1, UBQLN3, TSSK2, SH3GL3, FCN1,
DIO2, CALCR, CNTNAP4, HPCA, PSG8, RNASE10, ANKRD30A, CFAP144P1, TTC39DP, FAT2, OR1F2P, FHAD1, SPESP1, ARHGAP19-SLIT1, POM121L2, PTPN20CP, GOLGA8DP, HMGB3P22, DCDC2C, CEACAM20, PPARGC1A, CYP2A13, POTEJ, DLL4, CNBD1,
KLK15, ABCC12, CFAP61, CCDC63, MSMB, CCDC144CP, ZAR1, ERICH6B, TRIM29, PCGF7P, GOLGA6A, SPDYE2B, ASIC4, A3GALT2, TSGA10, MEX3D, ZC2HC1B, NKAIN1, AGAP7P, PCDHA8, CDHR5, OR14I1, FAM90A24, CFAP46, SFTPC,
HCG4P3, CCDC180, LYZL4, BPIFB3, NCR3LG1, STPG2, TRIM17, VWC2L, FAM209A, TVP23CP2, SLC17A3, TAS1R1, DPF3, KRT16P1, TPI1P2, NIPA2P4, EEF1GP8, TMED10P1, OR7E62P, RDH8, MTPAP, MTND6P9, SPDYE18, SNX32, RBM46,
TNRC18P3, ANO2, ARHGEF33, ESPN, POM121L7P, TDRD9, PPP1R36, VN1R67P, LPIN1, EFNB3, ASB12, ANKMY1, ZNF750, TRPC1, CDCP2, CES1, DZIP1L, DUX4, ANP32D, EFCAB6, ODAD3, OR13A1, PRAME, TSPAN1, PPP1R2C,
B4GALNT3, TCP10L3, ETV2, TMEM132E, CCDC39, ANKRD30BP1, CYMP, GRHL2, MTRNR2L13, GOLGA6L17P, DEFB134, SLC22A8, CD200R1L, ELFN2, PLA2G1B, GSTA6P, PBK, PSORS1C1, SCGB3A2, PRPH, C1orf94, ALMS1P1, SPATA20, NEFH, CIBAR2,
MAPK15, UBA52P6, SEC13P1, KCNA6, PRM3, NPIPB9, GFY, CCDC13, TUBA3GP, NPAP1P4, OXCT2P1, MUC3A, GAPDHP72, FAR2P4, DRD2, FAM170A, FAM27B, PP2D1, ADCY10, RPL5P32, ITPRID1, PAX3, PAX1, SPDYE7P, RESP18,
CES5A, DRC5, CLDND2, MROH9, MROH3P, HIGD1AP8, SPATA3, SNTG2, BCRP5, WFDC6, FAM231B, ZNF204P, NDP, PPEF2, PCDH15, KHDRBS3, ESPNP, GARIN1A, VTCN1, POM121L6P, SPATA32, PTBP1P, CFTR, COL11A2, SYPL2,
RPL7AP57, TXLNB, IGHGP, CYP39A1, OPLAH, PACRG, TMED10P2, CPLX2, CUBNP2, ROPN1L, AADACL2, ODF2, MUC2, SPATS1, FAM135B, SPPL2C, POTEF, CACNA1B, FAM27D1, AGBL2, DHX40P1, CCDC121, ADAMTS7P3, ARL4D, WDR64,
SEBOX, NEFM, OXCT2, DSCR8, GGT4P, SRRM4, FAM81B, MYH7B, BOD1L2, NXPE1, ITIH4, MAPK8IP1, SLC67A1-AS, RGPD3, NLRP14, SH2D5, SPDEF, FNDC11, BCRP2, POLR1HASP, TNNI3, LRRC38, GTF2IP13, FAM217A, CRYBG2,
TP53TG3C, LRRC73, GRID2, SLC30A10, CA9, EXOC3L1, MUC7, TBX22, CDH22, SEPTIN10P1, PAQR9, PHF21B, CRAT, AGAP5, DNAH17, KCNG3, RPL7P51, GUCY2D, IRX6, PAX9, VWFP1, GOLGA6L2, SEMG1, MUC16, CHRNA1,
ADH1C, ASIC2, TCP11X1, SMKR1, PTPRT, SEPTIN14P19, SLC6A13, CACNA1I, DBIL5P, COL9A3, KRT3, LYPD6B, LKAAEAR1, TPT1P3, C1QL4, SPATA31C1, CHAT, TMEM247, MS4A6E, OR1R1, ALKAL2, ZBBX, GDPD4, SLC51B, TCP10L,
C4BPAP2, LRRC27, ABCB11, ESRRAP2, PIWIL1, GGTLC5P, AKAP3, OTOG, KPRP, GDF2, RPTN, DNAI1, RSU1P2, ADTRP, DRC11L, HOMER2P1, WFIKKN2, IMMP1LP1, TRPM5, STPG3, SLC17A7, SIX3, RHBDF1P1, CRYM, NOS3,
AK8, CDKL2, CEP128, SCN10A, SPMIP10, SULT4A1, PKD2L1, OFCC1, CDC20B, DMRT3, SEMG2, GALNTL5, CTNNA2, NPM1P32, MOV10L1, EIF4A1P6, DNAH9, LRRC3C, TNFRSF13B, SMIM21, SYCP1, GOLGA2P1, ZMYND10, ASS1P12, KRT8P12,
ALOX15P2, NPIPA5, TMEM72, OR14L1, PDILT, SPTBN2, DUSP15, VWA5B1, REEP6, RGPD2, KLK8, PCBP4, SLC66A1LP, TSPAN16, SLC6A17, ENO1P2, THEM7P, CARD10, FSTL4, OIT3, HABP4, TTC29, LRRC53, CCDC188, GNAT1,
SACK1B, ULK4, MTRNR2L1, SYT9, TUBA3C, RBM44, TUBA3E, GP6, ANKRD20A11P, ITPKA, GJB5, FAM90A11, TRBV16, INHBC, FBXW10, IGHV3-42, ASPDH, ANXA8L1, PDCL2, CNTN2, DNAAF4, CEP295NL, ISLR2, TRDN, CBLL2,
TCP10L2, HOOK1, TBATA, CTAGE3P, MTRNR2L2, CAMKV, ATP7B, MBOAT4, ZNF280B, NBPF4, CCDC150P1, SLC25A3P1, GSG1L, CFAP77, SLC44A3-AS1, ZFAND4, NUFIP1P1, ZNF628, CFAP100, PSMC1P11, PDE10A, MYOC, NEUROG1, CTAGE16P, GPR18,
KRT38, CDK11A, TKTL2, ADAMTS7, BEST3, AQP8, OR2T3, CHIA, CYP2AB1P, KIR2DL4, RSPH10B, USP6, NF1P8, CCNP, MTRNR2L11, ACKR5, GGTLC2, TRIM43B, CAND2, ZNF705A, VWA3A, FAM187B, POTEG, GAS2, ATF1P1,
FBXO10, KRTAP10-2, RPL23AP75, OR4N2, R3HDM2P2, TTC23L, NPPA, RAB11FIP5, FGD5P1, CCSER1, GTF2IRD2P1, MST1R, CASQ2, NPIPB8, CPNE9, TBC1D3E, SPDYA, QRICH2, TTC21A, PDYN, SLFNL1, GOLGA6L10, MEIOSIN, DMBT1, LRRD1,
CYP4F32P, DNAH14, KRT18P63, TMEM179, PRSS50, GGTLC3, TSSK1A, KLHL10, SLC4A3, PKNOX2, OTOP2, MYO1A, DNAAF19, BRINP3, TESK1, SLC6A5, DLGAP2, PITPNM3, SLC5A9, DNALI1, NKX3-1, TUBBP10, AKAP4, HCN4, IFNL4,
IL13RA2, UNC79, SOX30, MYH15, HNRNPLP2, LRRC37A17P, IMPG1, SULT1C3, USP17L15, NRAP, VCX, KRT42P, MFAP3L, CATSPERG, CFAP58, CAV3
